ABplaappaa
Caenorhabditis elegans, Alliance of Genome Resources curated wild-type expression

embryonic cell

Identifier: WBbt:0006466
Parent terms: is a embryonic cell

Genes expressed here (3):
- egl-18 (Putative transcription factor egl-18): (Nematoda Life Stage, in situ reporter) PMID:11532911
- elt-6 (Transcription factor elt-6): (Nematoda Life Stage, in situ reporter) PMID:11532911
- ten-1 (EGF-like domain-containing protein;Teneurin-1;Tox-GHH domain-containing protein): (Nematoda Life Stage, in situ reporter) PMID:15936327
